Organism: Homo sapiens
Source: Enrichr library Virus-Host PPI P-HIPSTer 2020
Set type: human proteins that interact, or are predicted to interact, with a virus or viral protein
Resource: http://phipster.org/

Genes (11):
- CXADR (CXADR cell adhesion molecule)
- SRC (SRC proto-oncogene, non-receptor tyrosine kinase)
- APP (amyloid beta precursor protein)
- VSIG8 (V-set and immunoglobulin domain containing 8)
- GRB2 (growth factor receptor bound protein 2)
- VTCN1 (V-set domain containing T cell activation inhibitor 1)
- STAT3 (signal transducer and activator of transcription 3)
- VCAM1 (vascular cell adhesion molecule 1)
- ICOSLG (inducible T cell costimulator ligand)
- STAT1 (signal transducer and activator of transcription 1)
- BTNL2 (butyrophilin like 2)

Gene list: Human adenovirus 2 fiber
